GO term: blastocyst growth
Species: Macaca mulatta
Database: Gene Ontology annotations
Description: An increase in size of a blastocyst due to expansion of the blastocoelic cavity cell shape changes and cell proliferation.
Identifier: GO:0001832
Parent terms: is a developmental growth; part of blastocyst development
Child terms with annotated genes: inner cell mass cell proliferation (1); trophectodermal cell proliferation (1)
Aspect: biological process
Evidence codes: IEA electronic annotation

Genes annotated directly (1):
- NBN (nibrin): involved in, IEA

Further genes annotated to more specific terms (1):
ZPR1
